Cell type: Mast cells, Nose
Species: Homo sapiens
Database: singleCellBase
Papers: Activation of the 15-lipoxygenase pathway in aspirin-exacerbated respiratory disease
Tissue: Nose

Markers, PMID 32371071 (8):
ALOX5, ALOX5AP, CYSLTR1, GGT1, LTC4S, PTGS1, PTGS2, TPSAB1
